Organism: Caenorhabditis elegans
Source: Gene Ontology annotations
Aspect: biological process
Evidence codes: IMP mutant phenotype

Genes annotated directly (2):
- act-5 (Actin): involved in, IMP PMID:15872090
- daf-25 (Dauer abnormal formation protein 25): involved in, IMP (occurs in AFD) PMID:25335890

GO term: microvillus assembly
Formation of a microvillus, a thin cylindrical membrane-covered projection on the surface of a cell.
Identifier: GO:0030033
Parent terms: is a microvillus organization; is a plasma membrane bounded cell projection assembly
